Organism: Canis lupus familiaris
Source: Gene Ontology annotations
Aspect: biological process
Evidence codes: IEA electronic annotation

Genes annotated directly (1):
- BIN3 (bridging integrator 3): involved in, IEA

GO term: unidimensional cell growth
The process in which a cell irreversibly increases in size in one [spatial] dimension or along one axis, resulting in the morphogenesis of the cell.
Identifier: GO:0009826
Synonyms: cell growth along one axis; cell growth in one dimension; cell morphogenesis by unidimensional growth; polar cell growth; polarized cell growth
Parent terms: is a cell morphogenesis; is a cell growth; is a developmental growth involved in morphogenesis
